Organism: Saccharomyces cerevisiae S288C
Source: Gene Ontology annotations
Aspect: molecular function
Evidence codes: IEA electronic annotation

Genes annotated directly (1):
- YDL124W (aldo-keto reductase superfamily protein): enables, IEA

GO term: oxidoreductase activity, acting on NAD(P)H as acceptor
Catalysis of an oxidation-reduction (redox) reaction in which NADH or NADPH acts as a hydrogen or electron donor and reduces NAD+ or NADP.
Identifier: GO:0016652
Parent terms: is a oxidoreductase activity, acting on NAD(P)H
